microRNA set: Map4k4
Species: Mus musculus
Database: miEAA, NPInter mature

microRNAs (13):
- mmu-miR-200c-3p
- mmu-miR-342-3p
- mmu-miR-1931
- mmu-miR-486a-5p
- mmu-miR-324-3p
- mmu-miR-429-3p
- mmu-miR-200b-3p
- mmu-miR-1946b
- mmu-miR-328-3p
- mmu-miR-301b-3p
- mmu-miR-362-3p
- mmu-miR-1946a
- mmu-miR-1192
